# regulation of NADP metabolic process

Organism: Gallus gallus
Source: Gene Ontology annotations
Aspect: biological process
Evidence codes: IEA electronic annotation

Any process that modulates the frequency, rate or extent of NADP metabolic process.

Genes annotated directly (1):
- ME1 (malic enzyme 1): involved in, IEA

Further genes annotated to more specific terms (2):
- TIGAR (TP53 induced glycolysis regulatory phosphatase)
- ALDOB (aldolase, fructose-bisphosphate B)

Identifier: GO:1902031
Synonyms: regulation of NADP (oxidized) metabolic process; regulation of NADP (oxidized) metabolism; regulation of NADP (reduced) metabolic process; regulation of NADP (reduced) metabolism; regulation of NADP metabolism; regulation of NADPH metabolic process
Parent terms: is a regulation of purine nucleotide metabolic process
Regulates: regulates NADP+ metabolic process
Child terms with annotated genes: regulation of pentose-phosphate shunt (2)
